Disease: Seckel syndrome 1
Species: Drosophila melanogaster
Database: Alliance of Genome Resources disease annotations
Description: A Seckel syndrome that has material basis in homozygous or compound heterozygous mutation in the ATR gene on chromosome 3q23.
Identifier: DOID:0070007
Synonyms: microcephalic primordial dwarfism 1; microcephalic primordial dwarfism I; nanocephalic dwarfism; SCKL1; Seckel-type dwarfism
Parent terms: is a Seckel syndrome; is a microcephaly; is a Facies; is a Dwarfism
Evidence codes: IEA electronic annotation

Associated genes (1):
- mei-41 (meiotic 41): implicated via orthology, IEA based on ATR (Hsa)
